Gene list: PBMC-L3-Innate Lymphoid Cell
Species: Homo sapiens
Database: Enrichr library Azimuth 2023
Set type: marker genes of a cell type
Resource: https://azimuth.hubmapconsortium.org/

Genes (9):
- FCER1G (Fc epsilon receptor Ig)
- GATA3 (GATA binding protein 3)
- IL1R1 (interleukin 1 receptor type 1)
- IL2RA (interleukin 2 receptor subunit alpha)
- SOX4 (SRY-box transcription factor 4)
- TNFRSF18 (TNF receptor superfamily member 18)
- TNFRSF4 (TNF receptor superfamily member 4)
- TRDC (T cell receptor delta constant)
- TYROBP (transmembrane immune signaling adaptor TYROBP)
